SLC17A6 (Homo sapiens): relations recorded in MSigDB transcription factor motif sets

SLC17A6 has its expression controlled by CUX1; FOXO4; HNF1A; LEF1; MAZ; MECOM; ONECUT1; OR5I1; PBX1; PCBP1; POU2F1; POU3F1; REST; RFX1; TCF3; TCF4.